GZF1 (GDNF inducible zinc finger protein 1)
Homo sapiens, ChEA3 tissue library, liver

Content: genes co-expressed with the factor in samples of this tissue

Co-expressed genes (300):
NKRF, ZCCHC3, ZBTB2, CRNKL1, EEF1B2P3, HFM1, ZNF416, TMEM240, AC006195.2, TMSB4XP1, U51561.1, DDX20, CCL1, RPL5P21, ZNF17, XRN2, AC108448.2, PITX3, RP4-706A16.3, RP11-565J7.1, ATF4, RPL39P34, ZNF256, ELOCP19, AC079325.5,
UBE2V1P11, LL0XNC01-240C2.1, OR52B3P, RP11-75A9.3, RP11-63K6.4, TXNP5, BTNL2, RP11-700P18.2, RP11-146F11.2, RP11-51L5.2, GGTLC1, RP11-419N10.5, OR4F8P, CCDC160, AC009474.2, PNPLA8, ETF1, XRCC5, DGKZP1, BRAFP1, RPL3P13, TPT1P6, HMGA1P5, HNRNPA1P63, LDHAL6DP,
DEFT1P, EIF4BP4, DBIP2, RP11-130L8.3, SPRTN, BCAS2P1, PPP1R2P6, TAF5, YRDC, ESX1, AP000349.1, AP000349.2, DCLRE1CP1, SLC37A3, RP11-416A17.1, DMRTC1, CTB-47B8.1, FCF1P2, BRD1, ZFP69B, ZBED4, DNASE2B, GAPDHP52, FAM199X, OR1F12P,
RPL23AP41, CCNJ, AC079741.2, AC006026.1, EIF5AP4, ACTR1A, WDR48, FUNDC2P4, SYNDIG1, MRRFP1, RP11-585F1.8, HNRNPA1P61, RP11-392E22.3, MTND3P21, RP11-351O1.3, LRRC59, MAP2K4P1, ZBTB24, GLMN, PM20D1, CSRNP2, MAK16, AC092610.12, RP11-746M1.8, FAM180A,
TPT1, POLR3F, SYNCRIP, NANP, CNN2P9, TBC1D20, RPSAP61, CH17-124M20.1, AC108463.2, RP11-366M4.11, MTND1P22, KRTAP5-5, PLEKHA3P1, UTF1, RPL4P6, CARNMT1, OR52U1P, RP11-20O24.4, RFXAP, RP11-147K6.1, SMIM13, CDK15, MAP3K7, SOX15, RP11-159H22.1,
PHF5A, TFCP2, ZNF134, CTC-360J11.4, SCAF8, CLTC, RP11-724O16.1, ADNP2, ATP7A, TPT1P7, INTS2, IARS1, RBM22, HS2ST1, SOWAHD, LRRC8C, TTC27, ZSCAN12, PLAA, RPS3AP6, HSPA13, NOLC1, KATNA1, MTREX, KCNK7,
EXOG, CSNK2A1, TRBV4-1, UBR1, TMEM168, RP11-152F13.10, CFAP61, FCF1P7, MED23, RP11-26H16.4, RP11-481H12.1, JOSD1, RBM12, FBXO30, SIRT1, XPOT, AREL1, PPRC1, WDR35, TCF15, ACTR8, ZNHIT6, BCLAF1, DDX3X, ADH5P4,
AC010878.3, TRBJ2-6, H2BW2, CLP1, ATF4P3, CAPRIN1, DHX9, WDR82, TRIP12, KIDINS220, RP11-46A10.6, IQCB1, KRT18P50, IPPK, IGLJ1, CYP1D1P, RPL4P5, MTND6P24, CUL3, SMARCAD1, ZSCAN1, RBM44, MKRN2, PPP1R8, EPRS1,
CAB39, RP11-357K9.2, SMARCAL1, RP11-56B16.2, HNRNPA1P3, GSPT1, ATP5MC2P4, WDR47, RP11-494O16.3, GPR3, DDX21, CBARP, DIS3, HSPA8, RP11-79D8.2, BCAT1, ZIK1, JTBP1, PAICSP5, OPN1SW, XPO4, RP11-428P16.2, ST13P13, FZD7, ANAPC1,
ASCC3, AGFG1, SF3A3, TMSB15B, EIF3D, GTF2IP5, RGS20, TSLIG3B, IPO5, CAND2, PAFAH1B1, RPL7P57, HEATR1, RAB23, POP1, ZNF530, ADRA1D, LRRN3, ZNF653, RPF1, ABCE1, RP11-730A19.7, PPAT, CSDC2, XRCC6,
NUP98, AEN, SCT, ZNF398, CHST10, NUP133, KDM7A, URB2, KCNK13, CABCOCO1, GNAQ, ZW10, SERBP1, ZNF697, CCDC136, RP1-159M24.1, RP11-673E1.3, RP11-14K2.1, RANBP2, SPATA32, FAM151B, RP11-386I14.2, DHX15, EIF3A, RAC1P3,
CSDE1, RP11-139K1.2, EIF4HP2, RPL36AP43, GPR161, GNG5B, DDX1, ZDHHC5, DUSP8, TREX2, NAA15, BAG5, SMARCA5, PLP1, RP11-114F3.5, NRSN2, RPL12P4, GMPSP1, C1QTNF4, RP11-585F1.6, LRPPRC, CAND1, KBTBD8, FOXD4, ZNF195
